Organism: Mus musculus
Source: MSigDB 2026.2.Mm, Reactome pathways

Members (55):
- Erlec1 (endoplasmic reticulum lectin 1)
- Os9 (amplified in osteosarcoma)
- Ubc (ubiquitin C)
- Sel1l (sel-1 suppressor of lin-12-like (C. elegans))
- Psmd12 (proteasome (prosome, macropain) 26S subunit, non-ATPase, 12)
- Psmc1 (protease (prosome, macropain) 26S subunit, ATPase 1)
- Derl2 (Der1-like domain family, member 2)
- Psmb1 (proteasome (prosome, macropain) subunit, beta type 1)
- Psma5 (proteasome subunit alpha 5)
- Uba52 (ubiquitin A-52 residue ribosomal protein fusion product 1)
- Psma1 (proteasome subunit alpha 1)
- Prkaa1 (protein kinase, AMP-activated, alpha 1 catalytic subunit)
- Psmd14 (proteasome (prosome, macropain) 26S subunit, non-ATPase, 14)
- Psmc3 (proteasome (prosome, macropain) 26S subunit, ATPase 3)
- Psmb2 (proteasome (prosome, macropain) subunit, beta type 2)
- Ubb (ubiquitin B)
- Rnf5 (ring finger protein 5)
- Prkag3 (protein kinase, AMP-activated, gamma 3 non-catalytic subunit)
- Psma2 (proteasome subunit alpha 2)
- Derl1 (Der1-like domain family, member 1)
- Psmd2 (proteasome (prosome, macropain) 26S subunit, non-ATPase, 2)
- Psmd1 (proteasome (prosome, macropain) 26S subunit, non-ATPase, 1)
- Adrm1 (adhesion regulating molecule 1 26S proteasome ubiquitin receptor)
- Vcp (valosin containing protein)
- Rps27a (ribosomal protein S27A)
- Psmb6 (proteasome (prosome, macropain) subunit, beta type 6)
- Rnf185 (ring finger protein 185)
- Erlin2 (ER lipid raft associated 2)
- Prkaa2 (protein kinase, AMP-activated, alpha 2 catalytic subunit)
- Psmb5 (proteasome (prosome, macropain) subunit, beta type 5)
- Psmd3 (proteasome (prosome, macropain) 26S subunit, non-ATPase, 3)
- Prkag2 (protein kinase, AMP-activated, gamma 2 non-catalytic subunit)
- Erlin1 (ER lipid raft associated 1)
- Psma7 (proteasome subunit alpha 7)
- Psmb4 (proteasome (prosome, macropain) subunit, beta type 4)
- Prkag1 (protein kinase, AMP-activated, gamma 1 non-catalytic subunit)
- Psmd7 (proteasome (prosome, macropain) 26S subunit, non-ATPase, 7)
- Psmd8 (proteasome (prosome, macropain) 26S subunit, non-ATPase, 8)
- Cd274 (CD274 antigen)
- Derl3 (Der1-like domain family, member 3)
- Psma3 (proteasome subunit alpha 3)
- Psmd6 (proteasome (prosome, macropain) 26S subunit, non-ATPase, 6)
- Psmc5 (protease (prosome, macropain) 26S subunit, ATPase 5)
- Psmb7 (proteasome (prosome, macropain) subunit, beta type 7)
- Prkab1 (protein kinase, AMP-activated, beta 1 non-catalytic subunit)
- Uba52rt (ubiquitin A-52 residue ribosomal protein fusion product 1, retrotransposed)
- Psmd13 (proteasome (prosome, macropain) 26S subunit, non-ATPase, 13)
- Psmc2 (proteasome (prosome, macropain) 26S subunit, ATPase 2)
- Prkab2 (protein kinase, AMP-activated, beta 2 non-catalytic subunit)
- Psmc6 (proteasome (prosome, macropain) 26S subunit, ATPase, 6)
- Psmc4 (proteasome (prosome, macropain) 26S subunit, ATPase, 4)
- Psmd11 (proteasome (prosome, macropain) 26S subunit, non-ATPase, 11)
- Psmb3 (proteasome (prosome, macropain) subunit, beta type 3)
- Psma4 (proteasome subunit alpha 4)
- Psma6 (proteasome subunit alpha 6)

Set: REACTOME_AMPK_INDUCED_ERAD_AND_LYSOSOME_MEDIATED_DEGRADATION_OF_PD_L1_CD274
AMPK-induced ERAD and lysosome mediated degradation of PD-L1(CD274)
Exact source: R-MMU-9931269
